Gene list: sleep disturbance
Species: Homo sapiens
Database: Harmonizome dataset GWASdb SNP-Phenotype Associations
Description: An abnormality of sleep including such phenomena as 1) insomnia/hypersomnia, 2) non-restorative sleep, 3) sleep schedule disorder, 4) excessive daytime somnolence, 5) sleep apnea, and 6) restlessness. (Human Phenotype Ontology, HP_0002360)
Link: http://jjwanglab.org/gwasdb/gwasdb2/gwasdb2/go_trait/HP:0002360
Set type: phenotype
Association: gene-phenotype associations by manual GWAS curation
Measurement: genetic association by data aggregation from genome-wide association and other genetic association studies

Genes (266):
TSBP1 MRPL24 CENPC TAP2 GRIN2A JAKMIP2 NOTCH4 FAM171A1 CCDC68 HLA-DQA2 OXR1 NPFFR2 ITGA3 CDKAL1 POLI GPC5 JPH1 CTNND2 CSMD3 PHF20 TRIM9 CATSPER4 ACSS1 RYR2 ELMO1
NOX4 MCC LOC100507377 ZYG11B TMEM108 FOLR1 DNAH8 WDR48 NDST3 DPYD VAT1L NKAIN3 SDK1 PRCP HLA-DQA1 SUN5 MAGI1 C8orf34 RIT2 LYRM4 TIAM1 GRM8 TMEM131L PYROXD2 MAP3K7
PALLD FHOD3 FSTL5 TF TCERG1 ATG5 AGTR1 ANO3 PDE4B GRM5 NRXN1 BCR CA10 NKAIN2 GRID1 FOXP2 ASTN1 RBMS3 ATF6 UNC5D VAV1 UST CTNNA2 KLF12 CYB5B
PSMA5 RNGTT TANC2 RAD50 VAV2 PPARA SFRP1 SERAC1 NT5DC1 LOC339166 CACNA1C LINC00536 BTNL2 PIK3AP1 MICAL2 CACNG2 GLIS3 GAREM1 MDGA2 DDAH1 NOL4 ANTXR2 MRAS HINT3 DCDC2C
DHODH DCHS1 SLC14A2 SLC2A13 DAP3 GALNT14 VDR FRMPD2 CDK8 BLMH CHODL CEP112 RBFOX1 L3MBTL4 DYNC2LI1 STK32A ADAMTSL3 FGF12 UBIAD1 WWOX EBF3 SORCS3 GRID2 DLGAP1 EGFLAM
CORO2A PIEZO2 CCDC184 NDRG1 NTN4 FZD2 TBC1D2 AMPH PRKN NWD2 DDX4 SLC35F3 RSRC1 RFC5 OPCML FHIT SERPINB5 HERC6 HLA-DRA EPB41 MYRIP HDAC9 HLA-DQB2 LOC401324 PARVA
LARGE2 GRK4 EPHB1 TMEM165 SHC4 NPAS2 PDE4D EDNRA SHKBP1 ZNF365 PDE7B LOC100294145 BARX2 SWAP70 ITCH TBL1XR1 GABRG3 HOXD-AS2 ASIC2 TOGARAM2 ING3 PPAN HABP2 KALRN TENM2
HLA-F-AS1 EYA1 FGF10 FRY AK5 ABCC9 SERPING1 VTA1 NXPH1 CILP DENND3 NCOA7 DPP10 NUP37 ADARB2 TMEM132B SLC28A3 STIM1 HLA-DQB1 SLC18A2 HS6ST3 ALKBH8 FXN AKAP6 NFRKB
AGBL1 TAP1 SNX29 CHKB-CPT1B PIK3IP1 FREM2 LRRC4C KCNMA1 MAPT-AS1 COLGALT1 LRRN1 UBXN2B NCKAP5 LOC285692 PRIMA1 PREX1 CPQ FAM169BP CFAP69 KCNAB1 PTCD3 PTPA PLLP NAALADL2 LAMA1
MTUS2 SPINK13 CHRND HAL ADAMTS14 MARK2 SLC2A9 ST6GAL1 FGF14 SNX6 NEDD4L RASGRF2 RNF157 CCDC102B ALDH5A1 PLXNA2 GPC6 DOCK9 NEB YAE1 NPSR1 SPTBN1 PRSS56 WIPI1 PIK3C2G
PRUNE2 GALNT13 HDGFL3 FLVCR2 CALCR LENG8 RYR3 TSHZ2 SAMD3 NUMB SLC24A3 LRP1B CDADC1 POM121C ARHGEF37 TNFRSF1A
